sas-4
Caenorhabditis elegans, WormEnrichr library PPI Hubs BioGRID 2018

Set type: interaction partners of the named gene

Genes (11):
- ccep-97 (Dynein axonemal light chain 1)
- chc-1 (putative clathrin heavy chain 1)
- cpg-3 (Chondroitin proteoglycan 3)
- csn-4 (COP9 signalosome complex subunit 4)
- epg-2 (Ectopic P granules protein 2)
- lmn-1 (Lamin-1)
- npp-10 (Nuclear pore complex protein Nup98)
- plk-1 (Serine/threonine-protein kinase plk-1)
- sas-4 (Spindle assembly abnormal protein 4)
- sas-7 (Spindle assembly abnormal protein 7)
- uso-1 (Uso1_p115_head domain-containing protein)
